Organism: Caenorhabditis elegans
Source: WormEnrichr library Anatomic Associations WormBase 2018
Set type: genes associated with an anatomical structure

Genes (115):
- acds-10 (Acyl-CoA dehydrogenase family member 11)
- alg-1 (Protein argonaute-1)
- alx-1 (Apoptosis-linked gene 2-interacting protein X 1)
- apr-1 (Adenomatous polyposis coli protein;Adenomatous polyposis coli protein-related protein 1)
- apx-1 (Anterior pharynx in excess protein 1;Delta-like protein;EGF-like domain-containing protein)
- atg-4.1 (Cysteine protease atg-4.1)
- bar-1 (Beta-catenin/armadillo-related protein 1)
- cam-1 (Tyrosine-protein kinase receptor cam-1)
- cdc-42 (Cell division control protein 42 homolog)
- cdf-1 (Cation diffusion facilitator family protein 1;Zinc transporter 1)
- cdt-2 (WD_REPEATS_REGION domain-containing protein)
- ceh-20 (Homeobox protein ceh-20)
- chd-3 (Chromodomain-helicase-DNA-binding protein 3 homolog)
- chw-1 (CHp/Wrch Rho-like protein homolog)
- cki-1 (Cyclin-dependent kinase inhibitor 1)
- cki-2 (Cyclin-dependent kinase inhibitor domain-containing protein)
- col-41 (Nematode cuticle collagen N-terminal domain-containing protein)
- cye-1 (G1/S-specific cyclin-E)
- dab-1 (PID domain-containing protein)
- daf-12 (Nuclear hormone receptor HR3;Nuclear hormone receptor family member daf-12)
- daf-18 (Phosphatidylinositol 3,4,5-trisphosphate 3-phosphatase and dual-specificity protein phosphatase daf-18)
- ddb-1 (DNA damage-binding protein 1)
- dep-1 (Receptor-type tyrosine-protein phosphatase dep-1)
- din-1 (Daf-12-interacting protein 1)
- dpy-22 (Mediator of RNA polymerase II transcription subunit 12)
- dre-1 (F-box domain-containing protein;F-box protein dre-1)
- dsl-1 (Delta-like protein dsl-1)
- ect-2 (Protein ECT2)
- egl-17 (uncharacterized protein)
- egl-18 (Putative transcription factor egl-18)
- eor-1 (C2H2-type domain-containing protein;Zinc finger protein)
- eor-2 (EOR-2)
- eps-8 (SAM domain-containing protein;SH3 domain-containing protein)
- erm-1 (Moesin/ezrin/radixin homolog 1)
- evl-20 (ADP-ribosylation factor-like protein 2)
- fzr-1 (Fizzy-related protein homolog)
- glp-1 (glp-1/Notch intracellular domain)
- gon-14 (HAT C-terminal dimerization domain-containing protein)
- hbl-1 (C2H2-type domain-containing protein;Hunchback-like protein)
- hst-2 (Heparan sulfate 2-O-sulfotransferase hst-2)
- lag-2 (Protein lag-2)
- let-23 (Receptor tyrosine-protein kinase let-23;receptor protein-tyrosine kinase)
- let-418 (Protein let-418)
- let-502 (Rho-associated protein kinase let-502)
- let-60 (Ras protein let-60)
- let-7 (ncRNA)
- let-765 (Protein strawberry notch homolog)
- lin-1 (ETS domain-containing protein)
- lin-11 (Protein lin-11)
- lin-12 (lin-12/Notch intracellular domain)
- lin-25 (Protein lin-25)
- lin-31 (Protein lin-31)
- lin-35 (Retinoblastoma-like protein homolog lin-35)
- lin-36 (Protein lin-36)
- lin-39 (Homeobox protein lin-39)
- lin-4 (ncRNA)
- lin-45 (Raf homolog serine/threonine-protein kinase)
- lin-53 (putative histone-binding protein lin-53)
- lip-1 (Dual specificity protein phosphatase lip-1)
- lnkn-1 (Protein linkin)
- mab-10 (NAB transcription cofactor mab-10)
- mab-5 (Homeobox protein mab-5)
- memo-1 (Protein MEMO1;Protein memo-1 homolog)
- mgrn-1 (RING-type E3 ubiquitin transferase)
- mir-237 (ncRNA)
- mir-34 (ncRNA)
- mir-48 (ncRNA)
- mir-61 (ncRNA)
- mir-71 (ncRNA)
- mir-84 (ncRNA)
- mom-2 (Protein mom-2)
- myrf-1 (Myelin regulatory factor homolog 1, N-terminal)
- nhr-25 (Nuclear hormone receptor family member nhr-25)
- osm-11 (Notch ligand osm-11)
- pak-1 (Serine/threonine-protein kinase pak-1)
- pat-3 (Integrin beta pat-3)
- plx-1 (Sema domain-containing protein)
- plx-2 (Plexin-2)
- pmpl-1 (UPF0057 membrane protein F47B7.1)
- pry-1 (Axin-like protein pry-1)
- puf-8 (PUM-HD domain-containing protein)
- puf-9 (PUM-HD domain-containing protein)
- ral-1 (small monomeric GTPase)
- rbr-2 (Lysine-specific demethylase rbr-2)
- ref-2 (Zinc finger transcription factor ref-2)
- rol-3 (Protein roller-3)
- scc-1 (Sister chromatid cohesion protein 1)
- sel-1 (S5 DRBM domain-containing protein)
- sel-2 (Putative neurobeachin homolog)
- sel-8 (Protein lag-3)
- sem-4 (Spalt-like protein sem-4)
- sem-5 (Sex muscle abnormal protein 5)
- set-1 (Histone-lysine N-methyltransferase set-1;SET domain-containing protein)
- set-16 (PHD-type domain-containing protein)
- set-2 (Histone-lysine N-methyltransferase set-2)
- sft-4 (Surfeit locus protein 4 homolog)
- smo-1 (Small ubiquitin-related modifier)
- smp-1 (Sema domain-containing protein;Semaphorin-1A)
- somi-1 (Zinc finger protein somi-1)
- sop-3 (Mediator complex subunit 1;Mediator of RNA polymerase II transcription subunit 1.1)
- sur-2 (Mediator of RNA polymerase II transcription subunit 23)
- sur-5 (Acetoacetyl-CoA synthetase)
- syg-2 (Nephrin;Synaptogenesis protein syg-2)
- tat-3 (Phospholipid-transporting ATPase)
- trd-1 (Tetratricopeptide repeat-containing protein trd-1)
- trr-1 (Transcription-associated protein 1)
- tsp-12 (Tetraspanin-12)
- unc-6 (Netrin unc-6)
- unc-62 (Homeobox protein unc-62)
- vab-23 (C4H2-type domain-containing protein)
- vav-1 (Protein vav;Protein vav-1)
- vrk-1 (Serine/threonine-protein kinase VRK1)
- wdr-5.1 (WD repeat-containing protein wdr-5.1)
- wts-1 (Serine/threonine-protein kinase WARTS homolog)
- xnp-1 (Transcriptional regulator ATRX homolog)

Gene set: vulval precursor cell(WBbt:0007809)
